Gene group: IMPDH/GMPR family
Species: Homo sapiens
Database: HGNC gene groups
Description: IMP dehydrogenase (IMPDH) and GMP reductase (GMPR) belong to the same family of (beta/alpha)8 TIM-barrel enzymes. They bind the same ligands with similar affinities and share a common set of catalytic residues. Both enzymes catalyze a hydride transfer reaction involving a nicotinamide cofactor hydride, and both reactions proceed via the same covalent intermediate. In the case of IMPDH, this intermediate reacts with water while in GMPR it reacts with ammonia. In both cases, the two chemical transformations are separated by a conformational change. In IMPDH, the conformational change involves a mobile protein flap while in GMPR the cofactor moves. References: PMID:22332716.
Identifier: HGNC group 3456
Child terms with annotated genes: Inosine monophosphate dehydrogenase family (IMPDH) (2); Guanosine monophosphate reductase family (GMPR) (2)

Inosine monophosphate dehydrogenase family (IMPDH) (2):
- IMPDH1 (inosine monophosphate dehydrogenase 1)
- IMPDH2 (inosine monophosphate dehydrogenase 2)

Guanosine monophosphate reductase family (GMPR) (2):
GMPR, GMPR2
